# negative regulation of adenylate cyclase-activating G protein-coupled receptor signaling pathway

Organism: Macaca mulatta
Source: Gene Ontology annotations
Aspect: biological process
Evidence codes: IEA electronic annotation; ISS sequence or structural similarity

Any process that stops, prevents or reduces the frequency, rate or extent of an adenylate cyclase-activating G protein-coupled receptor signaling pathway.

Genes annotated directly (2):
- ASIP (agouti signaling protein): involved in, IEA; ISS
- PDE2A3: involved in, ISS

Genes annotated directly: involved in, IEA (7):
- AGRP (agouti related neuropeptide)
- APLP1 (amyloid beta precursor like protein 1)
- MGRN1 (mahogunin ring finger 1)
- MRAP (melanocortin 2 receptor accessory protein)
- PDE3A (phosphodiesterase 3A)
- PDE3B (phosphodiesterase 3B)
- PDE4D (phosphodiesterase 4D)

Further genes annotated to more specific terms (2):
- ATP2B4 (ATPase plasma membrane Ca2+ transporting 4)
- CRTC3 (CREB regulated transcription coactivator 3)

Identifier: GO:0106072
Synonyms: negative regulation of adenylate cyclase-activating G-protein coupled receptor signaling pathway
Parent terms: is a negative regulation of G protein-coupled receptor signaling pathway; is a regulation of adenylate cyclase-activating G protein-coupled receptor signaling pathway
Regulates: negatively regulates adenylate cyclase-activating G protein-coupled receptor signaling pathway
Child terms with annotated genes: negative regulation of adenylate cyclase-activating adrenergic receptor signaling pathway (2)
